Organism: Bos taurus
Source: Gene Ontology annotations
Aspect: molecular function
Evidence codes: EXP inferred from experiment; IBA biological aspect of ancestor; IDA direct assay; IEA electronic annotation; ISS sequence or structural similarity

Genes annotated directly (1):
- DDO: enables, EXP PMID:10209293; IDA PMID:1555574; IDA PMID:2901415; IDA PMID:3611051; 5 more

GO term: D-aspartate oxidase activity
Catalysis of the reaction: D-aspartate + H2O + O2 = H2O2 + NH4+ + oxaloacetate.
Identifier: GO:0008445
Parent terms: is a D-amino-acid oxidase activity
